Organism: Homo sapiens
Source: miEAA, NPInter mature

microRNAs (28):
- hsa-miR-1179
- hsa-miR-1255a
- hsa-miR-1284
- hsa-miR-138-2-3p
- hsa-miR-148a-3p
- hsa-miR-148b-3p
- hsa-miR-151a-3p
- hsa-miR-190a-5p
- hsa-miR-190b-5p
- hsa-miR-205-3p
- hsa-miR-2115-3p
- hsa-miR-30a-3p
- hsa-miR-30d-3p
- hsa-miR-30e-3p
- hsa-miR-3145-3p
- hsa-miR-3148
- hsa-miR-3171
- hsa-miR-32-3p
- hsa-miR-374a-3p
- hsa-miR-374b-3p
- hsa-miR-4276
- hsa-miR-4310
- hsa-miR-488-3p
- hsa-miR-548b-3p
- hsa-miR-548l
- hsa-miR-576-3p
- hsa-miR-577
- hsa-miR-589-3p

microRNA set: EYS
